Disease: keratitis
Species: Rattus norvegicus
Database: Alliance of Genome Resources disease annotations
Description: A corneal disease that is characterized by inflammation of the cornea.
Identifier: DOID:4677
Synonyms: keratitides
Parent terms: is a corneal disease
Child terms with annotated genes: herpes simplex virus keratitis (3); autosomal dominant keratitis (2); corneal neovascularization (8); corneal ulcer (3); Keratitis-Ichthyosis-Deafness Syndrome (1); keratoconjunctivitis (7)
Evidence codes: IEA electronic annotation; IEP expression pattern; IMP mutant phenotype

Associated genes (5):
- Nlrp3 (NLR family, pyrin domain containing 3): implicated via orthology, IEA based on NLRP3 (Hsa)
- Il6 (interleukin 6): implicated via orthology, IEA based on IL6 (Hsa)
- Tlr4 (toll-like receptor 4): marker, IEP PMID:21155840 | implicated via orthology, IEA based on TLR4 (Hsa)
- Tlr2 (toll-like receptor 2): marker via orthology, IEA based on TLR2 (Hsa) | implicated, IMP PMID:21647173
- Trem1 (triggering receptor expressed on myeloid cells 1): marker via orthology, IEA based on TREM1 (Hsa)

Further genes annotated to more specific terms (16):
- Maml1 (mastermind-like transcriptional coactivator 1)
- Itgav (integrin subunit alpha V)
- Muc16 (mucin 16, cell surface associated)
- Flt1 (Fms related receptor tyrosine kinase 1)
- Apoe (apolipoprotein E)
- Gjb2 (gap junction protein, beta 2)
- Pax6 (paired box 6)
- Il1rn (interleukin 1 receptor antagonist)
- Tnf (tumor necrosis factor)
- Serpinf1 (serpin family F member 1)
- Fgf2 (fibroblast growth factor 2)
- Muc5ac (mucin 5AC, oligomeric mucus/gel-forming)
- Tnfaip6 (TNF alpha induced protein 6)
- Muc4 (mucin 4, cell surface associated)
- Ccr5 (C-C motif chemokine receptor 5)
- Ddr2 (discoidin domain receptor tyrosine kinase 2)
